Organism: Homo sapiens
Source: Probes & Drugs

Targets (16):
- ALOX15 (arachidonate 15-lipoxygenase): biochemical pActivity 4.6
- GMNN (geminin DNA replication inhibitor): biochemical pActivity 4.5
- CYP1A2 (cytochrome P450 family 1 subfamily A member 2): biochemical pActivity 4.5
- POLB (DNA polymerase beta): biochemical pActivity 4.5
- HSD17B10 (hydroxysteroid 17-beta dehydrogenase 10): biochemical pActivity 4.55
- LMNA (lamin A/C): biochemical pActivity 5.2
- FTL (ferritin light chain): biochemical pActivity 4.5
- CYP2C19 (cytochrome P450 family 2 subfamily C member 19): biochemical pActivity 4.4
- RECQL (RecQ like helicase): biochemical pActivity 4.8
- MAPT (microtubule associated protein tau): biochemical pActivity 4.65
- BLM (BLM RecQ like helicase): biochemical pActivity 4.55
- APEX1 (apurinic/apyrimidinic endodeoxyribonuclease 1): biochemical pActivity 4.45
- NPSR1 (neuropeptide S receptor 1): biochemical pActivity 4.6
- NFO: biochemical pActivity 4.65
- USP2 (ubiquitin specific peptidase 2): biochemical pActivity 4.9
- CYP2C9 (cytochrome P450 family 2 subfamily C member 9): biochemical pActivity 4.4

Compound: OLEIC ACID
